Kinase: ZAP70 (zeta chain of T cell receptor associated protein kinase 70)
Organism: Homo sapiens
Source: KEA3, PhosD.All library
Content: substrates predicted by PhosD

Predicted substrates (313):
ABI1, ABL1, ABL2, AKAP13, AKT1, ALK, ANKRD28, ANKZF1, ARAP1, ARHGAP32, ARHGAP9, ASAP1, ASAP2, ASB3, ATM, ATR, AURKA, AXL, BAG3, BARD1, BCL3, BCR, BLNK, BRAF, CACNB2,
CAMKK2, CASK, CBL, CBLB, CBLC, CD22, CD2AP, CD3E, CD4, CD79B, CDK16, CDK4, CDK6, CDK7, CEACAM1, CEP164, CFL1, CHD7, CRK, CRKL, CRY1, CSF1R, CSF2RB, CSK, CSNK1E,
CSNK1G2, CSNK2A1, CSNK2A2, CTTN, CTTNBP2, CUL7, DAB2, DAG1, DBNL, DDR1, DDR2, DEF6, DNM1, DNM2, DNMT1, DOK1, DOK2, DUSP10, DUSP16, DUSP22, DUSP23, DUSP3, DUSP6, DUSP7, DUSP9,
DYRK1A, DYRK1B, EEF2K, EGFR, EIF2AK2, EPB42, EPHA2, EPHB3, EPOR, EPS8, ERBB2, ERBB3, ERBB4, ETV6, EZH2, EZR, FCGR1A, FCGR2A, FCGR2B, FCGR3A, FCRL3, FER, FGD1, FGR, FLNA,
FLT1, FLT4, FYB1, FYN, GAB1, GAB2, GBE1, GHR, GMFB, GRAP, GRAP2, GRB2, GRB7, GRK2, GSK3A, GSK3B, GUSB, HCK, HCLS1, HERC2, HLCS, IARS1, IFNAR1, IGF1R, IKBKB,
IL2RB, IL2RG, IL4R, IL6R, IL6ST, ILK, INPP5D, INPPL1, INSR, IQGAP1, IRAK1, IRS1, IRS2, ITCH, ITGB4, ITK, JAK2, KDM1A, KDR, KIT, LCK, LCP2, LIMK1, LRRK1, LRRK2,
LTK, LYN, MAP2K1, MAP2K2, MAP2K3, MAP2K4, MAP2K6, MAP2K7, MAP3K10, MAP3K3, MAP3K7, MAP4K1, MAP4K3, MAPK1, MAPK11, MAPK14, MAPK3, MAPK4, MAPK6, MAPK8, MAPKAPK2, MAPKAPK3, MAPKAPK5, MARK2, MARS1,
MET, MIDEAS, MKNK1, MKNK2, MPL, MST1R, MTA1, MTA2, MYLK, NCK1, NCK2, NEB, NFATC1, NFATC4, NFKB1, NFKB2, NFKBIA, NOTCH1, NOXA1, NTRK1, NTRK2, NTRK3, NXPE4, OBSL1, PAK1,
PAK2, PAK6, PDGFRB, PDPK1, PHC2, PHOX2A, PIK3C2B, PIK3CB, PIK3R1, PIK3R2, PKN1, PLA2G4A, PLCB2, PLCG1, PLCG2, POU2F1, PPP1R10, PRAM1, PRKAA2, PRKACB, PRKACG, PRKCA, PRKCD, PRKDC, PTEN,
PTK2, PTK2B, PTPN1, PTPN11, PTPN12, PTPN13, PTPN14, PTPN22, PTPN3, PTPN6, PTPN7, PTPRR, RAF1, RASA1, RCOR1, REL, RELA, RELB, RET, ROBO1, RPS6KA3, RPS6KA4, RPS6KA5, RYK, SH2B2,
SH2B3, SH2D1A, SH2D4A, SH3BP2, SH3GL2, SH3GLB1, SH3KBP1, SH3PXD2A, SHANK2, SHB, SHC1, SIK1, SIX3, SLA, SLA2, SLAMF6, SNAP23, SNAP25, SORBS3, SOS1, SOS2, SPTA1, SPTAN1, SPTBN1, SRC,
SRPK1, STAM, STAM2, STAT1, STAT3, STAT4, STAT5A, STAT5B, STAT6, STK11, STK39, SYK, TEC, TEK, TERF1, TERF2IP, TFCP2, TGFBR1, TGIF1, TJP1, TNK2, TOLLIP, TP53BP2, TP63, TP73,
TRIP10, TXK, UBASH3B, VARS1, VASP, VAV1, VAV3, WAS, WASL, WNK1, ZAP70, ZEB2, ZFP36L1
